Set: TG(22:4(7Z,10Z,13Z,16Z)/24:1(15Z)/22:5(7Z,10Z,13Z,16Z,19Z))
Species: Homo sapiens
Database: Harmonizome dataset HMDB Metabolites of Enzymes
Link: http://www.hmdb.ca/metabolites/HMDB54772
Set type: metabolite
Association: protein-metabolite associations by manual literature curation
Measurement: association by literature curation

Genes (34):
APOA4, LIPF, CETP, PNLIPRP2, PLB1, APOE, APOA5, APOB, P4HB, MOGAT1, CPT1A, MTTP, LIPA, APOC3, LIPG, CEL, PNLIP, LIPE, PNLIPRP1, DGAT2, MOGAT3, MGLL, CPT1B, MOGAT2, LIPC,
CPT2, CES1, PNPLA4, CD36, PNPLA3, APOA1, DGAT1, LPL, SLC27A1
